Gene list: Lymphocytes absent
Species: Homo sapiens
Database: Enrichr library Rare Diseases AutoRIF ARCHS4 Predictions
Set type: genes associated with a disease
Resource: https://amp.pharm.mssm.edu/geneshot/

Genes (200):
ABTB1, ADA2, ADAM8, ADCY7, ADGRE2, ADGRE5, ADORA2A, AKNA, ALOX5, AOAH, AP5B1, APBB1IP, APOBR, ARAP1, ARHGAP25, ARHGAP27, ARHGAP30, ARHGAP4, ARHGAP45, ARHGAP9, ARHGEF1, ARPC1B, ARRB2, B2M, BCL3,
C5AR1, CASP4, CCDC88B, CCR1, CCR5, CD37, CD3E, CD4, CD48, CD53, CDC42SE1, CORO1A, CORO7, CSF2RB, CSK, CTSS, CYBA, CYTH1, CYTH4, DEF6, DENND1C, DHX58, DOCK2, DOCK8, DOK2,
DOK3, DPEP2, EFHD2, EHD1, ELF4, EVI2B, FERMT3, FGD3, FGR, FMNL1, GBP2, GMIP, GNAI2, GPSM3, GRK2, GRK6, HCK, HCLS1, HLA-A, HLA-B, HLA-C, HLA-DRB1, HLA-E, ICAM3, IKZF1,
IL10RA, IL16, IL17RA, IL4R, IL6R, IRF1, IRF5, IRF7, IRF9, ISG20, ITGAX, JAK3, KLF13, LAPTM5, LCP1, LCP2, LGALS9, LILRA6, LILRB1, LILRB2, LILRB3, LIMD2, LITAF, LPXN, LRRC25,
LSP1, LYN, MAN2B1, MGAT1, MOB3A, MPEG1, MX2, MYD88, MYO1F, MYO1G, MYO9B, NADK, NBEAL2, NCF1, NCF1B, NCF1C, NCF2, NCF4, NCKAP1L, NFAM1, NFKB1, NFKB2, NINJ1, NLRC5, NOD2,
OAS2, OSCAR, PARP10, PARVG, PIK3AP1, PIK3CD, PIK3R5, PILRA, PLCB2, PLEKHO2, PPM1M, PPP1R18, PRKCD, PSD4, PSTPIP1, PTAFR, PTK2B, PTPN6, PTPRC, RAC2, RASAL3, RASGRP2, RASSF5, RELB, RGS14,
RHOG, RIN3, RNF166, RNF19B, RPS6KA1, RUNX3, SASH3, SBNO2, SECTM1, SELPLG, SH3BP1, SHKBP1, SIGLEC9, SIPA1, SLC15A3, SMAP2, SPI1, SQOR, STAT6, STX11, STXBP2, SUN2, TAGAP, TAP1, TBC1D10C,
TCIRG1, TFEB, TGFB1, THEMIS2, TLR2, TLR8, TMC6, TMC8, TNFAIP2, TNFAIP8, TNFRSF14, TNFRSF1B, TNIP1, TRAF1, TRIM22, TRIM25, TYK2, TYMP, UNC93B1, VASP, VAV1, VSIR, WAS, WIPF1, ZDHHC18
